DNA Damage Bypass R-HSA-73893
Homo sapiens, Enrichr library Reactome 2022

Set type: genes taking part in a curated pathway
Resource: https://reactome.org/download-data

Genes (48):
CUL4A CUL4B DDB1 DTL ISG15 MAD2L2 NPLOC4 PCLAF PCNA POLD1 POLD2 POLD3 POLD4 POLE POLE2 POLE3 POLE4 POLH POLI POLK POLR1A POLR1B RAD18 RBX1 RCHY1
REV1 REV3L RFC2 RFC3 RFC4 RFC5 RPA3 RPS27A SLC19A1 SPRTN TRIM25 UBA52 UBA7 UBB UBC UBE2B UBE2L6 UFD1 USP1 USP32 USP43 VCP WDR48
